Oligodendrocytes, Frontal cortex
Mus musculus, singleCellBase

Subtypes: Newly formed oligodendrocytes; Oligodendrocyte precursors; Mature oligodendrocytes
Papers: Cell type-specific transcriptional programs in Mouse prefrontal cortex during adolescence and addiction | Recapitulation and Reversal of Schizophrenia-Related Phenotypes in Setd1a-Deficient Mouse
Tissue: Frontal cortex

Markers, PMID 31519873 (1):
- Bmp4 (bone morphogenetic protein 4)

Markers, PMID 31519873 (1):
Pdgfra

Markers, PMID 31606247 (1):
- Mbp (myelin basic protein)

Markers, PMID 31606247 (1):
- Olig2 (oligodendrocyte transcription factor 2)
